microRNA set: 5S rRNA binding (GO:0008097)
Species: Homo sapiens
Database: miEAA, GO Annotations indirect mature

microRNAs (340):
hsa-miR-3614-5p, hsa-miR-6894-5p, hsa-miR-4433a-3p, hsa-miR-339-5p, hsa-miR-548t-3p, hsa-miR-92b-3p, hsa-miR-340-5p, hsa-miR-1185-1-3p, hsa-miR-6510-3p, hsa-miR-620, hsa-miR-208b-3p, hsa-miR-8061, hsa-miR-16-5p, hsa-miR-202-3p, hsa-let-7d-5p, hsa-miR-3190-5p, hsa-miR-127-5p, hsa-miR-432-5p, hsa-miR-4537, hsa-miR-935, hsa-miR-2052, hsa-miR-525-5p, hsa-miR-758-3p, hsa-miR-4504, hsa-miR-5002-3p,
hsa-miR-6074, hsa-miR-4306, hsa-miR-7703, hsa-miR-4457, hsa-miR-221-3p, hsa-miR-376c-3p, hsa-miR-4766-5p, hsa-miR-4774-3p, hsa-miR-616-5p, hsa-miR-1305, hsa-miR-483-3p, hsa-miR-6883-3p, hsa-miR-885-3p, hsa-miR-4795-3p, hsa-miR-3689c, hsa-miR-6853-3p, hsa-miR-130b-3p, hsa-miR-656-3p, hsa-miR-3157-3p, hsa-miR-6505-5p, hsa-miR-610, hsa-miR-519a-3p, hsa-miR-3125, hsa-miR-942-5p, hsa-miR-579-3p,
hsa-miR-381-3p, hsa-miR-6886-3p, hsa-miR-8067, hsa-miR-548ac, hsa-miR-182-5p, hsa-miR-4514, hsa-miR-6746-5p, hsa-miR-125b-2-3p, hsa-miR-496, hsa-miR-149-3p, hsa-miR-765, hsa-miR-542-3p, hsa-miR-98-3p, hsa-miR-548ah-5p, hsa-miR-6817-3p, hsa-miR-222-3p, hsa-miR-6888-5p, hsa-miR-5192, hsa-miR-1255a, hsa-miR-3117-5p, hsa-miR-224-3p, hsa-miR-132-3p, hsa-miR-454-3p, hsa-miR-4433b-3p, hsa-miR-4797-5p,
hsa-miR-298, hsa-miR-641, hsa-miR-3145-5p, hsa-miR-29b-3p, hsa-miR-302b-5p, hsa-miR-6864-5p, hsa-miR-4635, hsa-miR-665, hsa-miR-4522, hsa-miR-300, hsa-miR-1225-3p, hsa-miR-30b-3p, hsa-miR-6871-3p, hsa-miR-20a-5p, hsa-miR-548ap-3p, hsa-miR-499a-5p, hsa-miR-8055, hsa-miR-374a-5p, hsa-miR-7106-5p, hsa-miR-519b-3p, hsa-miR-4687-3p, hsa-miR-4486, hsa-miR-4783-3p, hsa-miR-1233-3p, hsa-miR-6089,
hsa-miR-938, hsa-miR-874-3p, hsa-miR-4755-5p, hsa-miR-5680, hsa-miR-3689b-3p, hsa-miR-3929, hsa-miR-526b-3p, hsa-miR-26b-5p, hsa-miR-373-5p, hsa-miR-654-5p, hsa-miR-6126, hsa-miR-26a-5p, hsa-miR-519d-3p, hsa-miR-3664-5p, hsa-miR-208a-3p, hsa-let-7f-2-3p, hsa-miR-4760-5p, hsa-miR-4776-3p, hsa-miR-6865-3p, hsa-miR-654-3p, hsa-miR-106a-5p, hsa-miR-335-3p, hsa-miR-365b-5p, hsa-miR-1910-3p, hsa-miR-548c-3p,
hsa-miR-3120-5p, hsa-miR-186-5p, hsa-miR-6808-3p, hsa-miR-488-5p, hsa-miR-6780a-5p, hsa-miR-4649-3p, hsa-miR-5197-5p, hsa-miR-4269, hsa-miR-223-3p, hsa-miR-5682, hsa-miR-3666, hsa-miR-548h-3p, hsa-miR-1255b-5p, hsa-miR-29a-3p, hsa-miR-548b-3p, hsa-miR-944, hsa-miR-1-3p, hsa-miR-3609, hsa-miR-505-5p, hsa-miR-1915-3p, hsa-miR-4470, hsa-miR-7843-3p, hsa-miR-17-5p, hsa-miR-1185-2-3p, hsa-miR-4796-3p,
hsa-miR-3529-3p, hsa-miR-520a-5p, hsa-miR-3689b-5p, hsa-miR-363-3p, hsa-miR-1206, hsa-miR-92a-3p, hsa-miR-218-5p, hsa-miR-6516-5p, hsa-miR-7110-3p, hsa-miR-522-3p, hsa-miR-4295, hsa-miR-6508-5p, hsa-miR-4272, hsa-miR-106b-5p, hsa-miR-100-5p, hsa-miR-20b-5p, hsa-miR-93-5p, hsa-miR-4666a-3p, hsa-miR-374b-5p, hsa-miR-1297, hsa-miR-4307, hsa-miR-6764-5p, hsa-miR-939-3p, hsa-miR-484, hsa-miR-510-3p,
hsa-miR-6884-5p, hsa-miR-3926, hsa-miR-6759-3p, hsa-miR-5010-3p, hsa-miR-5681a, hsa-miR-18b-5p, hsa-miR-548s, hsa-miR-3689a-5p, hsa-miR-19b-3p, hsa-miR-4465, hsa-miR-5590-3p, hsa-miR-200c-5p, hsa-miR-6758-3p, hsa-miR-6720-5p, hsa-miR-212-3p, hsa-miR-155-5p, hsa-miR-3065-5p, hsa-miR-3620-3p, hsa-miR-6879-3p, hsa-miR-142-5p, hsa-miR-28-5p, hsa-miR-6502-3p, hsa-miR-25-3p, hsa-let-7f-1-3p, hsa-miR-4729,
hsa-miR-4786-5p, hsa-miR-651-3p, hsa-miR-6825-5p, hsa-miR-32-5p, hsa-miR-4742-5p, hsa-miR-3617-5p, hsa-miR-2113, hsa-miR-1322, hsa-miR-4697-3p, hsa-miR-95-5p, hsa-miR-6512-3p, hsa-miR-302d-5p, hsa-miR-4793-3p, hsa-miR-3689e, hsa-miR-6729-5p, hsa-miR-3139, hsa-miR-367-3p, hsa-miR-6840-3p, hsa-miR-519c-3p, hsa-miR-3662, hsa-miR-3658, hsa-miR-708-5p, hsa-miR-371b-5p, hsa-miR-372-5p, hsa-miR-6779-5p,
hsa-miR-4649-5p, hsa-miR-330-3p, hsa-miR-504-5p, hsa-miR-3692-3p, hsa-miR-1228-5p, hsa-miR-3613-3p, hsa-miR-6715b-5p, hsa-miR-3920, hsa-miR-605-5p, hsa-miR-4446-5p, hsa-miR-548d-3p, hsa-miR-6771-5p, hsa-miR-2355-5p, hsa-miR-615-3p, hsa-miR-3199, hsa-miR-508-5p, hsa-miR-6134, hsa-miR-1324, hsa-miR-425-5p, hsa-miR-3606-5p, hsa-miR-661, hsa-miR-513b-5p, hsa-miR-550a-3p, hsa-miR-6859-5p, hsa-miR-664b-3p,
hsa-miR-4683, hsa-miR-6883-5p, hsa-miR-500a-3p, hsa-miR-4660, hsa-miR-4487, hsa-miR-526b-5p, hsa-miR-1827, hsa-miR-5690, hsa-miR-192-3p, hsa-miR-18a-3p, hsa-miR-485-5p, hsa-miR-150-3p, hsa-miR-301a-3p, hsa-miR-371a-5p, hsa-miR-6499-3p, hsa-miR-185-5p, hsa-miR-6778-3p, hsa-miR-767-5p, hsa-miR-4279, hsa-miR-1270, hsa-miR-6785-5p, hsa-miR-7160-5p, hsa-miR-6873-3p, hsa-miR-143-3p, hsa-miR-365a-5p,
hsa-miR-1252-5p, hsa-miR-93-3p, hsa-miR-4282, hsa-miR-548az-5p, hsa-miR-6511a-5p, hsa-let-7b-5p, hsa-miR-561-3p, hsa-miR-6744-5p, hsa-miR-3689f, hsa-miR-548t-5p, hsa-miR-548bb-3p, hsa-miR-19a-3p, hsa-miR-6888-3p, hsa-miR-548aa, hsa-miR-301b-3p, hsa-miR-3916, hsa-miR-4777-3p, hsa-miR-1273h-5p, hsa-miR-4789-5p, hsa-miR-29a-5p, hsa-miR-5006-3p, hsa-miR-6849-3p, hsa-miR-1278, hsa-miR-328-3p, hsa-miR-488-3p,
hsa-miR-4711-3p, hsa-miR-4478, hsa-miR-4704-3p, hsa-miR-335-5p, hsa-miR-7850-5p, hsa-miR-4531, hsa-miR-6799-5p, hsa-miR-541-3p, hsa-miR-5580-3p, hsa-miR-3605-5p, hsa-miR-5696, hsa-miR-548z, hsa-miR-556-5p, hsa-miR-3200-5p, hsa-miR-4692, hsa-miR-552-5p, hsa-miR-145-5p, hsa-miR-571, hsa-miR-6500-3p, hsa-miR-7977, hsa-miR-4266, hsa-miR-4644, hsa-miR-130a-3p, hsa-miR-3180-5p, hsa-miR-410-3p,
hsa-miR-128-3p, hsa-miR-205-3p, hsa-miR-4728-5p, hsa-miR-766-3p, hsa-miR-3689a-3p, hsa-miR-4694-3p, hsa-miR-29c-3p, hsa-let-7a-3p, hsa-miR-590-3p, hsa-miR-4726-3p, hsa-miR-498-5p, hsa-miR-8052, hsa-miR-548at-5p, hsa-miR-506-5p, hsa-let-7b-3p
